Transcription factor: ZNF268 (zinc finger protein 268)
Species: Homo sapiens
Database: ChEA3 tissue library, lymphatic
Content: genes co-expressed with the factor in samples of this tissue

Co-expressed genes (300):
ZNF790, ZNF546, ZNF221, PCDHGA8, KRABD5, ZNF616, PPP5D1P, DMXL1, ZNF527, SLC28A2, ESCO1, PDE6A, ZNF141, ZNF674, ZNF708, ZNF726, GPALPP1, XKR9, L2HGDH, SETX, RAD51B, CYP20A1, ZNF557, ZNF233, RP11-307A17.2,
CTD-2245F17.3, TMEM192, ZNF396, SMAD2, MYCBP2, FBXL2, TMEM78, FBXO22, ZNF493, ZNF441, ZNF714, BIRC6, SANBR, NOS1, ZNF793, VPS13C, SLC60A2, SLC35E3, ZNF678, LRRC57, DENND2C, ZNF329, PCDHGA5, ZNF737, RAD51D,
PCDHGA6, ATP9B, ZNF407, ZNF568, POU5F2, ZNF100, ORC4, ZNF66, CENPC, CYB5R5, PDE12, ZNF506, TRIP11, HTN3, HNRNPA1P54, CACNG8, RP11-12J10.3, ICE2, TCEANC2, PLLP, ZKSCAN3, CCDC90B, C4orf36, KDM5A, MPV17L,
SAG, ADAMTSL3, RP11-503N18.5, PRDX2P3, AP002381.2, DDX50P1, JMJD1C, ZNF510, NRDE2, SCAF11, NANOG, FOXL2NB, BLOC1S6, DNAJC10, MGA, ZNF587P1, PPIAL4G, STKLD1, KIN, NCOA3, UVRAG, ZNF253, ANKRD62, ZNF644, RP11-810D13.1,
C17orf75, P2RX5-TAX1BP3, SHOC2, RP11-578F21.1, AC016712.1, ZNF492, RNFT2, C2CD3, ODCP, ETFBKMT, SNX22, GPATCH2, ZNF880, SRFBP1, NMNAT1, ZNF148, ZNF484, CPSF2, MRPL42, TPMTP2, SRBD1, CFAP97D1, CHRNG, ZNF573, TNRC6B,
ALG11, RP11-1264N5.1, HLA-V, ZNF776, MYLK3, RPS20P22, PEX26, TYW5, MACF1, TMEM154, RYKP1, ZNF766, TRIM72, CYP4F8, PTP4A1P3, ZNF660, STX7, WDR17, GNL3L, PLA2G4D, FRYL, ZNF780B, ICA1L, ZNF791, MORN1,
ATP2B1, ZNF826P, RP11-454F8.2, CHD9, NEMF, MTFMT, ATRX, MEIOC, ZNF283, PABPC1P11, LYRM7, ZNF426, CCDC122, ZNF544, ZNF619, PPIP5K2, YWHAQP5, AC096921.2, ZNF551, METTL2B, RP11-346I3.2, MEF2C, EIF4E, BOD1L1, GDAP2,
AGO3, TOR1AIP2, ZNF43, ZNF234, ZNF566, PCDHA4, METTL21A, SHPRH, QRSL1, THAP12P7, ZNF480, ZNF26, PGBD4, RP11-313J2.1, RHD, WDR93, TCTN1, SLC7A5P2, C2orf81, ZNF626, QTRT2, EFCAB5, ZNF415P1, CRPPA, ZNF594,
WASHC4, SPINK9, CTD-2179L22.1, ZFP14, DISP2, LRTOMT, VCPIP1, VPS26AP1, RP11-174F8.1, RBM15, RNF169, OR13I1P, ZNF772, TMEM14EP, OLA1P3, RAD9B, NSD1, ACBD7, AKAP9, ARID1B, ZDHHC24, RPS12P26, RP1-34L19.1, NAA25, PCDHA9,
SLC35F5, RAD54L2, DDX6, ZNF556, SLC24A2, CNTRL, ZNF121, CA6, C15orf40, PTPN2P1, WDPCP, CCDC144BP, RP11-44D5.1, ZNF285, ZSCAN12, MS4A10, RP11-270M14.1, BNIP3P26, RP4-814D15.1, TVP23C, LINC02898, MKRN9P, MRPS17P1, BRWD1, RPL17P40,
SVOP, AC005281.1, MIS18BP1, CYSLTR1, NBAS, UTRN, CFAP418, SLC5A10, ZNF814, TMEM182, ZFP30, RPS4XP5, ZNF321P, CDC40, KCNV1, SMG1P3, STRBP, CEP295, MARCHF1, USP34, TMEM266, SNTN, RP11-608O8.2, VPS13B, RPAP2,
PGM5P2, UBXN2A, ZNF418, EXOSC6, MAP3K1, MTND5P5, ITPR1, ZNF844, ZNF782, PFN1P2, RP11-804M7.1, RP11-231P20.2, DOP1A, DIRAS2, RP11-586D19.1, ZNF490, ZBTB20, XXBAC-BCX105G6.12, PRR27, ZNF570, POLK, PRLHR, RGPD5, CCDC158, TEX9
